Clemastine
Homo sapiens, Enrichr library MAGMA Drugs and Diseases

Set type: genes mapped to variants associated with a trait
Resource: https://github.com/nybell/drugsets/tree/main/DATA/GENESETS

Genes (9):
- CYP1A2 (cytochrome P450 family 1 subfamily A member 2)
- CYP2C19 (cytochrome P450 family 2 subfamily C member 19)
- CYP2C9 (cytochrome P450 family 2 subfamily C member 9)
- CYP2D6 (cytochrome P450 family 2 subfamily D member 6 (gene/pseudogene))
- CYP3A4 (cytochrome P450 family 3 subfamily A member 4)
- HRH1 (histamine receptor H1)
- P2RX7 (purinergic receptor P2X 7)
- THPO (thrombopoietin)
- TP53 (tumor protein p53)
